Set: single-stranded telomeric DNA binding (GO:0043047)
Species: Saccharomyces cerevisiae
Database: YeastEnrichr library GO Molecular Function 2018
Set type: genes annotated to a Gene Ontology molecular function

Genes (12):
RAD50, XRS2, GBP2, IMP4, SUA5, CDC13, NSR1, MRE11, STN1, RFA2, TEN1, RFA1
